Set: PMC3581534 F5
Species: Homo sapiens
Database: Enrichr library PFOCR Pathways 2023
Study: PMC3581534
Set type: genes read from a pathway figure of a published paper
Resource: https://pfocr.wikipathways.org/

Genes (38):
ELAVL2, LILRB4B, XK, CYP2C55, TKT, H2AZ1, PIGQ, OPN1SW, CLPP, SNRPB, PLAU, ASPA, FES, LGI1, LILRB4, PPY, F3, H3-3A, MCM9, PRR3, MCM7, DAB2, H3-3B, PPIE, CALR,
HHEX, LILRB4A, GPI, TXNIP, HNRNPA1, PCYT1B, PSMC1, KPNA2, RPS27, PPIB, CYP2C18, CFB, BZW1
